intestinal pseudo-obstruction
Homo sapiens, Harmonizome dataset DISEASES Text-mining Gene-Disease Association Evidence Scores

Set type: disease
Association: gene-disease associations from automated text-mining of biomedical literature
Measurement: association by text-mining

Genes (60):
MLNR TYMP MLN SMTN ACHE ACTG2 SST SRF ELAVL3 B2M FOXQ1 SOX10 SPRY2 FLNA MYLK HTR4 GML SLC6A8 FOXF1 L1CAM BCHE SYP TPM1 SCN5A MYOCD
DNM2 ATXN7 MNX1 DPYSL5 KCNMA1 TFAM PPY FOXO4 EDN3 VIP PRSS3 GHRL CCK GNRH1 GPANK1 POLG TICAM2 HLA-DMA GAD2 PRSS1 PYY MYH11 HSPG2 SPINK1 EDNRB
CS PPT1 SMPD1 GAA GCG RET CD59 CALB2 LCK ITGA2
